GO term: attachment of mitotic spindle microtubules to kinetochore
Species: Candida albicans SC5314
Database: Gene Ontology annotations
Description: The cellular process in which spindle microtubules become physically associated with the proteins making up the kinetochore complex in mitosis.
Identifier: GO:0051315
Synonyms: attachment of spindle microtubules to kinetochore involved in mitosis; attachment of spindle microtubules to kinetochore involved in mitotic sister chromatid segregation; attachment of spindle microtubules to mitotic chromosome
Parent terms: is a attachment of spindle microtubules to kinetochore; is a mitotic cell cycle process; part of mitotic metaphase chromosome alignment
Child terms with annotated genes: mitotic sister chromatid biorientation (6)
Aspect: biological process
Evidence codes: IBA biological aspect of ancestor; IEA electronic annotation

Genes annotated directly (8):
- BRN1 (condensin subunit): acts upstream of or within, IEA
- BUB1 (protein kinase): acts upstream of or within, IEA
- CAALFM_C111250WA (microtubule-binding protein): acts upstream of or within, IEA
- CAALFM_C112660WA (coiled-coil domain-containing protein): involved in, IBA
- CAALFM_CR02680WA (kinetochore-associated Ndc80 complex subunit): acts upstream of or within, IEA | involved in, IBA
- CAALFM_CR06920WA (uncharacterized protein): involved in, IBA
- CSM1: involved in, IBA
- NUF2 (kinetochore-associated Ndc80 complex subunit): acts upstream of or within, IEA | involved in, IBA

Further genes annotated to more specific terms (5):
- CAALFM_C604120CA (uncharacterized protein)
- HHT2 (histone)
- IPL1 (aurora kinase)
- DAM1 (Dam1p)
- HHT21 (Hht21p)
